Organism: Sus scrofa
Source: Gene Ontology annotations
Aspect: biological process
Evidence codes: IEA electronic annotation

Genes annotated directly (1):
- DGUOK (deoxyguanosine kinase): involved in, IEA

GO term: dAMP salvage
Any process which produces a dAMP from derivatives of it, without de novo synthesis.
Identifier: GO:0106383
Parent terms: is a dAMP biosynthetic process; is a purine deoxyribonucleotide salvage
